SIGLEC8
Homo sapiens, Harmonizome dataset Pathway Commons Protein-Protein Interactions

sialic acid binding Ig-like lectin 8. Sialic acid-binding immunoglobulin (Ig)-like lectins, or SIGLECs (e.g., CD33 (MIM 159590)), are a family of type 1 transmembrane proteins each having a unique expression pattern, mostly in hemopoietic cells. SIGLEC8 is a member of the CD33-like subgroup of SIGLECs, which are localized to 19q13.3-q13.4 and have 2 conserved cytoplasmic tyrosine-based motifs: an immunoreceptor tyrosine-based inhibitory motif, or ITIM (see MIM 604964), and a motif homologous to one identified in signaling lymphocyte activation molecule (SLAM; MIM 603492) that mediates an association with SLAM-associated protein (SAP; MIM 300490) (summarized by Foussias et al., 2000 [PubMed 11095983]).[supplied by OMIM, May 2010] (NCBI Entrez Gene Database, 27181)

Link: http://www.ncbi.nlm.nih.gov/gene/27181
Set type: interacting protein
Association: protein-protein associations from low-throughput or high-throughput protein-protein interaction data
Measurement: association by data aggregation

Genes (1):
TFF1
